# sulfur oxidation

Organism: Sus scrofa
Source: Gene Ontology annotations
Aspect: biological process
Evidence codes: IDA direct assay; IEA electronic annotation

The chemical reactions and pathways resulting the addition of oxygen to elemental sulfur.

Genes annotated directly (3):
- FMO2 (flavin containing dimethylaniline monoxygenase 2): involved in, IEA
- FMO1 (flavin containing dimethylaniline monoxygenase 1): involved in, IDA PMID:15144220; IEA
- MICAL1 (microtubule associated monooxygenase, calponin and LIM domain containing 1): involved in, IEA

Identifier: GO:0019417
Synonyms: sulphur oxidation
Parent terms: is a sulfur compound metabolic process
